mmu-miR-297a-5p
Mus musculus, Enrichr library miRTarBase 2017

Set type: experimentally supported targets of a microRNA
Resource: http://mirtarbase.mbc.nctu.edu.tw/

Genes (341):
Scd1, Lmnb1, Kcna1, Cap2, Grm5, Ccn2, Slc6a6, Zbtb39, Mnt, Fgf11, Insr, Rasgrp1, Agfg1, Lin7a, Adam10, Wnk1, Elk3, Tgs1, Asb7, Chsy1, Egfl6, Tmem26, Ccl28, Lingo3, Ncan,
Casp8, Ankrd12, Slc15a5, Tgfa, Paqr8, Klhdc10, Pik3r1, Neu1, Taok1, Xpot, Zmat3, Fmn2, Lrrn4cl, Nrxn1, Nbeal1, Tmcc1, Ugt8a, Vamp4, Vps37a, Stambp, Ric1, Sos1, Klhl24, Tmem87b, Slk,
Camta2, Slc4a10, Slamf1, Nwd1, Tnfsf15, Acly, Chd7, Aff4, Scn2a, Rgs8, Kcnc1, Lims1, Gltp, Unc5d, Nup35, Clec2d, Srgap3, B3gnt2, Micu2, Mxi1, Mpv17l, Dlg3, Vezt, Gcnt4, Gnb4,
Ank3, Zfp652, Pak2, Zc3h12b, Dnm3, Klhdc8a, Chordc1, Prr11, Mtmr6, Septin3, Serpini1, Tmem255a, Eno2, Pcdh17, Pakap, Idnk, Mettl5, Bltp3b, Ranbp3l, Map4k3, Stk3, ZNF665, Fras1, Vps33b, Pde10a,
Txlnb, Megf9, Gabrb2, Cdh12, St18, Abcc9, Prex2, Kctd21, Ankrd28, Add1, Cnih3, Atp8b2, Oxtr, KIAA0355, Slc39a9, Vldlr, Haus2, Slc60a1, B4galt6, Pbx3, Kcnip3, Mansc1, Sv2a, Ccnt2, Has2,
Lyrm9, Gorasp1, Tm6sf1, Ccdc127, Brwd1, Ceacam20, Ubxn2b, Wwtr1, Spire1, Tspan9, Otud4, Slc1a2, Fzd1, Nipa2, Rad21, D630045J12Rik, Bmp2k, Snap25, Uck2, Amigo1, Iglon5, Il18r1, Htr3b, Ccpg1, Ing3,
Ccnc, Tmco1, Srl, Sulf2, Wsb1, Itfg1, Fam110b, Adam12, Scn8a, Atrn, Rpusd2, Nfe2l1, Cltc, Prkcb, Alkbh1, Dusp22, Brat1, Cpeb4, P2ry12, Leprotl1, Ttyh1, Ski, Six4, Zeb2, Cdh7,
Gpr158, Psd3, Fmn1, Cfl2, Gfod1, Cd28, Son, C16ORF91, Tbc1d24, Zfp521, Rab3c, Sike1, Eea1, Rsbn1l, Htr1f, Sharpin, Clk1, Kcnh1, Pbrm1, Ptprr, Ncoa2, Tspan2, Ubn2, Pura, Cbln3,
Wdr13, Zfp260, Pde6d, Il21, Epb41l1, Fblim1, Etv3, Cdh11, Slc6a7, Ssbp2, Lcorl, Gpatch11, C11ORF95, Mtrex, Cav1, Kcnk1, Galnt3, Scrn1, Capn2, Ulk1, Zfp217, Fut9, Qki, Ell2, Rnf103,
Nr2f2, Celf2, Xiap, Rsf1, Arrb1, Gabpb1, Tenm2, Larp4b, Fermt2, Azin1, Glce, Slc39a10, Nptx1, Shank2, Fbrs, Zbtb34, Lgr4, Suco, Lss, Dio2, Selenof, Ptprk, Rflnb, Gmeb1, Tbc1d19,
Eif2s1, Plpp3, Kcnab1, Dnajb4, Robo1, Zhx1, ZNF107, Acmsd, Ostm1, Cyria, Ssr3, Plaa, Rdx, Zc3h12a, Lrrc40, Spag9, Ppp4r3b, Rfx3, Zscan22, Kif1b, Rab9b, Foxj1, Rorb, Slc31a1, Slc29a4,
Kcnj3, Tgfbr1, Slc12a2, S100b, Camk1d, Pstpip2, Erc2, Zfp92, Hecw1, Neto2, C6ORF120, Cav2, Iars1, Foxo3, Slc22a8, Sema6a, Cox15, Ncam1, Zfp697, Mical3, Pja1, Ccdc47, Rxfp1, Cab39, Slc5a8,
Nxpe3, Kcnk10, Pcyt1a, Eloa, Elovl4, Nudt19, Tmem19, Pde5a, Csnk1a1, Elovl2, Tardbp, Cplx2, Xrcc3, Synj1, Cpne9, Pdcl, Mfap3l, Trp53bp1, Vdr, Pik3r3, Tsc22d3, Ppm1l, Gatc, Slc1a4, Msmo1,
Atosb, Rabep1, Ddx6, Cpne3, Syngr3, Dhx9, Mylk4, Nxt2, Robo2, Cyb561d2, Tnks, Gnaq, Vps39, Aplnr, Slc24a2, Ago1
